midbrain development
Sus scrofa, Gene Ontology annotations

The process whose specific outcome is the progression of the midbrain over time, from its formation to the mature structure. The midbrain is the middle division of the three primary divisions of the developing chordate brain or the corresponding part of the adult brain (in vertebrates, includes a ventral part containing the cerebral peduncles and a dorsal tectum containing the corpora quadrigemina and that surrounds the aqueduct of Sylvius connecting the third and fourth ventricles).

Identifier: GO:0030901
Synonyms: mesencephalon development
Parent terms: is a animal gross anatomical part developmental process; part of brain development
Child terms with annotated genes: cell proliferation in midbrain (3); corpora quadrigemina development (1); midbrain dopaminergic neuron differentiation (7)
Aspect: biological process
Evidence codes: IBA biological aspect of ancestor; IEA electronic annotation

Genes annotated directly (1):
- OTX1 (orthodenticle homeobox 1): involved in, IBA

Genes annotated directly: involved in, IEA (7):
UQCRQ, WNT3A, CTNNB1, FOXB1, WNT5A, WNT1, LRP6

Further genes annotated to more specific terms (4):
LMX1A WNT2 WNT3 WNT9B
